positive regulation of cell cycle G1/S phase transition
Sus scrofa, Gene Ontology annotations

Any signaling pathway that activates or increases the activity of a cell cycle cyclin-dependent protein kinase to modulate the switch from G1 phase to S phase of the cell cycle.

Identifier: GO:1902808
Synonyms: up regulation of cell cycle G1/S phase transition; up-regulation of cell cycle G1/S phase transition; upregulation of cell cycle G1/S phase transition
Parent terms: is a positive regulation of cell cycle phase transition; is a regulation of cell cycle G1/S phase transition
Regulates: positively regulates cell cycle G1/S phase transition
Child terms with annotated genes: positive regulation of G1/S transition of mitotic cell cycle (25)
Aspect: biological process
Evidence codes: IBA biological aspect of ancestor; IEA electronic annotation

Genes annotated directly (4):
- CDC73 (cell division cycle 73): involved in, IEA
- PAGR1 (PAXIP1 associated glutamate rich protein 1): involved in, IBA; IEA
- SACK1D (scaffolding CK1 anchoring protein D): involved in, IBA; IEA
- STXBP4 (syntaxin binding protein 4): involved in, IEA

Further genes annotated to more specific terms (25):
- STOX1 (storkhead box 1)
- SASS6 (SAS-6 centriolar assembly protein)
- TFDP1 (transcription factor Dp-1)
- RGCC (regulator of cell cycle)
- DDX3X (DEAD-box helicase 3 X-linked)
- CCND3 (cyclin D3)
- RRM1 (ribonucleotide reductase catalytic subunit M1)
- AIF1 (allograft inflammatory factor 1)
- KMT2E (lysine methyltransferase 2E (inactive))
- CPAP (centrosome assembly and centriole elongation protein)
- ADAMTS1 (ADAM metallopeptidase with thrombospondin type 1 motif 1)
- MBLAC1 (metallo-beta-lactamase domain containing 1)
- CCND2 (cyclin D2)
- CCNE2 (cyclin E2)
- RPTOR (regulatory associated protein of MTOR complex 1)
- ADAM17 (ADAM metallopeptidase domain 17)
- LOC110259300
- EIF4G1 (eukaryotic translation initiation factor 4 gamma 1)
- LSM10 (LSM10, U7 small nuclear RNA associated)
- CCNE1 (cyclin E1)
- FGF10 (fibroblast growth factor 10)
- STIL (STIL centriolar assembly protein)
- CCND1 (cyclin D1)
- LSM11 (LSM11, U7 small nuclear RNA associated)
- MTBP (MDM2 binding protein)
